Organism: Rattus norvegicus
Source: DrugCentral

Targets (17):
- Htr1a (5-hydroxytryptamine receptor 1A): pKd 5.27; gpcr
- Htr1b (5-hydroxytryptamine receptor 1B): pKd 5.27; gpcr
- Htr1d (5-hydroxytryptamine receptor 1D): pKd 5.27; gpcr
- Htr1f (5-hydroxytryptamine receptor 1F): pKd 5.27; gpcr
- Htr2a (5-hydroxytryptamine receptor 2A): pKd 5.27; gpcr
- Htr2b (5-hydroxytryptamine receptor 2B): pKd 5.27; gpcr
- Htr2c (5-hydroxytryptamine receptor 2C): pKd 5.27; gpcr
- Htr3a (5-hydroxytryptamine receptor 3A): pKd 5.27; gpcr
- Htr3b (5-hydroxytryptamine receptor 3B): pKd 5.27; gpcr
- Htr4 (5-hydroxytryptamine receptor 4): pKd 5.27; gpcr
- Htr5a (5-hydroxytryptamine receptor 5A): pKd 5.27; gpcr
- Htr5b (5-hydroxytryptamine (serotonin) receptor 5B): pKd 5.27; gpcr
- Htr6 (5-hydroxytryptamine receptor 6): pKd 5.27; gpcr
- Htr7 (5-hydroxytryptamine receptor 7): pKd 5.27; gpcr
- Maoa (monoamine oxidase A): pKi 4.91; enzyme
- Slc6a2 (solute carrier family 6 member 2): pIC50 6.7; transporter
- Slc6a3 (solute carrier family 6 member 3): pIC50 6.02; transporter

Compound: amfetamine
